GO term: lactate metabolic process
Species: Rattus norvegicus
Database: Gene Ontology annotations
Description: The chemical reactions and pathways involving lactate, the anion of lactic acid.
Identifier: GO:0006089
Synonyms: 2-hydroxypropanoate metabolic process; 2-hydroxypropanoate metabolism; alpha-hydroxypropionate metabolic process; alpha-hydroxypropionate metabolism; lactate metabolism
Parent terms: is a monocarboxylic acid metabolic process
Child terms with annotated genes: pyruvate fermentation to lactate (7); lactate biosynthetic process (4); lactate catabolic process (1)
Aspect: biological process
Evidence codes: IDA direct assay; IEA electronic annotation; IMP mutant phenotype; ISO sequence orthology

Genes annotated directly (11):
- Ldhc (lactate dehydrogenase C): acts upstream of or within, ISO | involved in, IEA; ISO
- Hif1a (hypoxia inducible factor 1 subunit alpha): acts upstream of or within, ISO
- Ldha (lactate dehydrogenase A): involved in, IDA PMID:17447164; IDA PMID:6849973; IEA; ISO
- Mtch2 (mitochondrial carrier 2): acts upstream of or within, ISO
- ENSRNOG00000068011: involved in, IEA
- Ldhal1 (lactate dehydrogenase A like 1): involved in, IEA
- Ldhb (lactate dehydrogenase B): involved in, IDA PMID:17447164; IEA; ISO
- Hspa12a (heat shock protein family A (Hsp70) member 12A): acts upstream of or within, ISO
- Mrs2 (magnesium transporter MRS2): involved in, IMP PMID:21253565
- D2hgdh (D-2-hydroxyglutarate dehydrogenase): involved in, IDA PMID:15070399
- Ldhal6b (lactate dehydrogenase A-like 6B): involved in, IEA; ISO

Further genes annotated to more specific terms (7):
- Per2 (period circadian regulator 2)
- ENSRNOG00000068651
- Pfkfb1 (6-phosphofructo-2-kinase/fructose-2,6-biphosphatase 1)
- Ldhd (lactate dehydrogenase D)
- Htt (huntingtin)
- Ins2 (insulin 2)
- Park7 (Parkinsonism associated deglycase)
